Stomach_Nakamura09_26genes
Homo sapiens, GeneSigDB

Table 1. Genes Related to the Sensitivity to to l-OHP (oxaliplatin)

Tissue: Stomach
Study organism: Human
Platform: Clontech_Atlas_13K
Source paper: PMID 19881313, Table1b1

Genes (26):
- GOLGA3 (golgin A3)
- PRDX2 (peroxiredoxin 2)
- RAB1A (RAB1A, member RAS oncogene family)
- CAPN1 (calpain 1)
- M6PR (mannose-6-phosphate receptor, cation dependent)
- ADORA2B (adenosine A2b receptor)
- ERG (ETS transcription factor ERG)
- YWHAB (tyrosine 3-monooxygenase/tryptophan 5-monooxygenase activation protein beta)
- TEAD4 (TEA domain transcription factor 4)
- CNR2 (cannabinoid receptor 2)
- SFRP4 (secreted frizzled related protein 4)
- RAB28 (RAB28, member RAS oncogene family)
- EMX1 (empty spiracles homeobox 1)
- GPR17 (G protein-coupled receptor 17)
- PEX5 (peroxisomal biogenesis factor 5)
- PRNP (prion protein (Kanno blood group))
- ZBTB17 (zinc finger and BTB domain containing 17)
- PDGFRL (platelet derived growth factor receptor like)
- NR2C2 (nuclear receptor subfamily 2 group C member 2)
- ADH6 (alcohol dehydrogenase 6 (class V))
- CBR3 (carbonyl reductase 3)
- FOS (Fos proto-oncogene, AP-1 transcription factor subunit)
- SERPINA6 (serpin family A member 6)
- TIAL1 (TIA1 cytotoxic granule associated RNA binding protein like 1)
- PPP2R1A (protein phosphatase 2 scaffold subunit Aalpha)
- RAB8A (RAB8A, member RAS oncogene family)
